# LRRC32

Organism: Homo sapiens
Source: miEAA, miRTarBase mature

microRNAs (16):
- hsa-miR-1228-3p
- hsa-miR-1233-3p
- hsa-miR-142-3p
- hsa-miR-1972
- hsa-miR-27a-5p
- hsa-miR-335-5p
- hsa-miR-377-3p
- hsa-miR-378g
- hsa-miR-4292
- hsa-miR-4650-5p
- hsa-miR-505-5p
- hsa-miR-516b-5p
- hsa-miR-518c-5p
- hsa-miR-6779-3p
- hsa-miR-6791-5p
- hsa-miR-939-3p
